Organism: Dictyostelium discoideum
Source: Gene Ontology annotations
Aspect: molecular function
Evidence codes: IBA biological aspect of ancestor

Genes annotated directly (1):
- DDB_G0272839 (histidine triad family protein): enables, IBA

GO term: single-strand break-containing DNA binding
Binding to damaged DNA containing single-strand breaks (SSBs).
Identifier: GO:1990165
Synonyms: single-strand break-containing damaged DNA binding; SSB-containing DNA binding
Parent terms: is a damaged DNA binding
